Organism: Aspergillus nidulans FGSC A4
Source: Gene Ontology annotations
Aspect: molecular function
Evidence codes: IBA biological aspect of ancestor

Genes annotated directly: enables, IBA (5):
- ANIA_00830 (uncharacterized protein)
- ANIA_03915 (uncharacterized protein)
- ANIA_10902 (aquaporin)
- ANIA_02822 (MIP/aquaporin family protein)
- ANIA_07618 (MIP/aquaporin family protein)

GO term: water channel activity
Enables the energy-independent facilitated diffusion of water through a transmembrane aqueous pore or channel.
Identifier: GO:0015250
Parent terms: is a water transmembrane transporter activity; is a channel activity
